Disease: hypoparathyroidism
Species: Danio rerio
Database: Alliance of Genome Resources disease annotations
Description: A parathyroid gland disease characterized by decreased function of parathyroid glands with underproduction of parathyroid hormone (PTH), leading to abnormally low ionized calcium levels in the blood.
Identifier: DOID:11199
Synonyms: idiopathic hypoparathyroidism
Parent terms: is a parathyroid gland disease
Child terms with annotated genes: hypoparathyroidism-retardation-dysmorphism syndrome (2); hypoparathyroidism-deafness-renal disease syndrome (1); autosomal dominant hypocalcemia 1 (1); familial isolated hypoparathyroidism (3); 22q11 Deletion Syndrome (44)
Evidence codes: IEA electronic annotation

Associated genes (4):
- gata3 (GATA binding protein 3): implicated via orthology, IEA based on GATA3 (Hsa)
- gcm2 (GCM transcription factor 2): implicated via orthology, IEA based on Gcm2 (Mmu), gcm (Dme)
- tbce (tubulin folding cofactor E): implicated via orthology, IEA based on TBCE (Hsa)
- tbx1 (T-box transcription factor 1): implicated via orthology, IEA based on TBX1 (Hsa)

Further genes annotated to more specific terms (46):
- aldh1a2 (aldehyde dehydrogenase 1 family, member A2)
- arvcfa (ARVCF delta catenin family member a)
- arvcfb (ARVCF delta catenin family member b)
- casr (calcium sensing receptor)
- cdc45 (CDC45 cell division cycle 45 homolog (S. cerevisiae))
- chrd (chordin)
- crkl (CRK like proto-oncogene, adaptor protein)
- dicer1 (dicer 1, ribonuclease III)
- dock1 (dedicator of cytokinesis 1)
- dvl1a (dishevelled segment polarity protein 1a)
- dvl1b (dishevelled segment polarity protein 1b)
- ednraa (endothelin receptor type Aa)
- ednrab (endothelin receptor type Ab)
- ess2 (ess-2 spliceosome associated protein)
- fgf8a (fibroblast growth factor 8a)
- fgf8b (fibroblast growth factor 8b)
- foxn1 (forkhead box N1)
- hoxa3a (homeobox A3a)
- kat6a (lysine acetyltransferase 6A)
- mapk1 (mitogen-activated protein kinase 1)
- med15 (mediator complex subunit 15)
- mrpl15 (mitochondrial ribosomal protein L15)
- mrpl40 (mitochondrial ribosomal protein L40)
- ndst1a (N-deacetylase/N-sulfotransferase (heparan glucosaminyl) 1a)
- ndst1b (N-deacetylase/N-sulfotransferase (heparan glucosaminyl) 1b)
- pi4kaa (phosphatidylinositol 4-kinase, catalytic, alpha a)
- pi4kab (phosphatidylinositol 4-kinase, catalytic, alpha b)
- plxnd1 (plexin D1)
- prickle1a (prickle homolog 1a)
- prickle1b (prickle homolog 1b)
- prodhb (proline dehydrogenase (oxidase) 1b)
- pth1a (parathyroid hormone 1a)
- pth1b (parathyroid hormone 1b)
- slc25a1a (solute carrier family 25 member 1a)
- slc25a1b (slc25a1 solute carrier family 25 member 1b)
- snap29 (synaptosome associated protein 29)
- tango2 (transport and golgi organization 2 homolog (Drosophila))
- tgfbr2a (transforming growth factor beta receptor 2a)
- tgfbr2b (transforming growth factor beta receptor 2b)
- trappc10 (trafficking protein particle complex subunit 10)
- trmt2a (tRNA methyltransferase 2A)
- trmt2b (tRNA methyltransferase 2B)
- ufd1l (ubiquitin recognition factor in ER associated degradation 1)
- vegfaa (vascular endothelial growth factor Aa)
- vegfab (vascular endothelial growth factor Ab)
- znf366 (zinc finger protein 366)
